# Secondary Malignant Neoplasm Of Axilla

Organism: Homo sapiens
Source: Harmonizome dataset DisGeNET Gene-Disease Associations
Set type: disease
Association: gene-disease associations curated from genetic association studies
Measurement: genetic association by data aggregation from genome-wide association and other genetic association studies

Genes (10):
- ARLN (allregulin)
- CXCL12 (C-X-C motif chemokine ligand 12)
- CXCR4 (C-X-C motif chemokine receptor 4)
- ERBB2 (erb-b2 receptor tyrosine kinase 2)
- FGF2 (fibroblast growth factor 2)
- LGALS7 (galectin 7)
- LGALS7B (galectin 7B)
- NME1 (NME/NM23 nucleoside diphosphate kinase 1)
- SMUG1 (single-strand-selective monofunctional uracil-DNA glycosylase 1)
- TP53 (tumor protein p53)

Link: https://www.disgenet.org/browser/0/1/0/C0684830
